PPP3CB-AS1 (Homo sapiens): relations recorded in curated interaction databases

PPP3CB-AS1 interacts with TRIM25 (BioGRID) [PMID 29117863].